Set: AGE-RELATED MACULAR DEGENERATION (EXTREME SAMPLING)
Species: Homo sapiens
Database: Enrichr library GWAS Catalog 2025
Set type: genes mapped to variants associated with a trait
Resource: https://www.ebi.ac.uk/gwas

Genes (10):
BTBD16, CFH, CFHR5, HTRA1, NELFE, ARMS2, KCNT2, CFB, PLEKHA1, CFHR4
